Gene list: GOBP_PERICARDIUM_MORPHOGENESIS
Species: Homo sapiens
Database: MSigDB 2026.2.Hs, GO biological process
Description: pericardium morphogenesis
Exact source: GO:0003344

Members (6):
- BMP5 (bone morphogenetic protein 5)
- BMP7 (bone morphogenetic protein 7)
- DLL4 (delta like canonical Notch ligand 4)
- FLRT3 (fibronectin leucine rich transmembrane protein 3)
- NOTCH1 (notch receptor 1)
- TBX20 (T-box transcription factor 20)
